Organism: Homo sapiens
Source: MSigDB C2, Enrichment Map gene sets

Genes (7):
ACTA1, EPHA4, EPHB1, FYN, ITGB1, LYN, SELP

Pathway: BIOCARTA_EPHA4_PATHWAY
